microRNA set: positive regulation of cytosolic calcium ion concentration involved in phospholipase C-activating G protein-coupled signaling pathway
Species: Mus musculus
Database: miEAA, miRPathDB GO Biological process mature

microRNAs (8):
- mmu-miR-3074-1-3p
- mmu-miR-511-3p
- mmu-miR-466b-5p
- mmu-miR-186-5p
- mmu-miR-466o-5p
- mmu-miR-3073a-3p
- mmu-miR-466c-5p
- mmu-miR-875-5p
